ZIPIC (Zinc-finger protein interacting with CP190)
Drosophila melanogaster, ChIP-Atlas target genes

Method: ChIP-seq peaks within 1 kb of the transcription start site, averaged over public experiments; at most 1,000 genes are listed

Genes ranked by mean peak score (1000):
ORY, sowah, Ets97D, PhKgamma, betaCOP, Phm, Pask, bs, aux, CG31516, wuho, Top3beta, Usp7, CG11050, Epg5, CG12702, CG5885, CG4598, CG8010, CG14321, PAN3, CG32486, trbd, dmt, Sar1,
mus301, l(2)gd1, Reps, Setx, CG3638, cmb, apt, CG30184, Scgbeta, CG17202, stau, Spn55B, mad2, CG17712, CG17648, Rtf1, RpL22, CG44001, CG44000, CG33995, CG31650, CASK, MTPAP, DEF8, Idh3b,
CG15531, Prx2, CG2321, CG2006, alc, CG8788, CG44286, Sfmbt, CG5439, CG43925, SmD3, Oda, msk, Arp3, Uch-L5, Jarid2, primo-2, primo-1, Argp, CG6254, Lkb1, CG9588, dmpd, alpha-Man-IIb, Ge-1,
Sfp26Ad, Gpdh1, scat, FucTB, RpL17, lva, Nup44A, ACC, Pura, botv, CG15117, CG3894, CG12848, pr, neb, bys, RpS6, CG13096, Rab2, Mob4, Chchd3, ssh, Nmnat, ACOX1, CG6962,
CG31368, PolA1, Orai, promL, TRAM, viaf, Ndc80, BthD, CG42404, Amt, lig, CG17977, coro, CG3815, CG15892, CG15891, SsRbeta, Pgm1, mi, RabX1, lute, Sirt2, Coq7, CG4360, CG9752,
Arms, CG4849, CG31253, CG31131, mIF2, trr, mRpL16, gdl-ORF39, gdl, Z600, CG3631, mRpL47, Kdm3, CG8176, CG5886, CG14545, Sos, CG16888, eEF1gamma, EloC, CG32547, fy, emb, RpS5a, Chchd2,
dgt3, Prosalpha3, CG12096, Bap60, tral, sti, alien, Try29F, CG18661, CG7565, ana2, CG13751, RpS23, vsg, SH3PX1, CG1640, dome, alpha-Man-Ib, Ubqn, Pdhb, l(3)04053, CG7369, ebi, AP-2alpha, RhoGAP71E,
CG7656, stck, Tapdelta, Gdi, CG33298, Nsun5, CG7878, CG42359, Sec61gamma, CG12237, htt, pico, Nup205, fal, RtGEF, La, SCCRO4, Pex23, Lpt, CG5339, CG1965, CG1105, CG3356, CtBP, CG8031,
CG8728, CG30380, CG30379, Elp5, CG1275, CG13367, sturkopf, Herc4, RpL3, CG6693, hoip, Pka-C1, Polr2M, CG5250, fry, CG16717, Caf1-105, CG11777, bai, Ythdf, l(2)05714, CG14043, SERCA, Nrg, Hmt-1,
put, His4r, bves, Stt3A, pre-mod(mdg4)-O, pre-mod(mdg4)-N, pre-mod(mdg4)-AA, SmD2, CG18048, eIF4G2, CG33111, Sgt1, ERR, Atg18a, yem, ro, T48, Ctl2, mam, RN-tre, RpS30, Cdep, Cpsf160, Asx, CG5056,
Srp14, EloB, pre-mod(mdg4)-Y, pre-mod(mdg4)-X, pre-mod(mdg4)-W, pre-mod(mdg4)-V, pre-mod(mdg4)-U, pre-mod(mdg4)-E, pre-mod(mdg4)-C, pre-mod(mdg4)-AE, pre-mod(mdg4)-AD, pre-mod(mdg4)-AB, CG2765, UbcE2M, Dhps, Mks1, mdu, spas, Miro, ball, His2Av, D19A, CG7386, Ero1L, CG5787,
CG17650, ckn, aPKC, ATPsynO, Hmbs, CG2211, RpS26, CG2519, CG5653, CG5021, prod, mrj, CG7798, Rab3GAP1, CG14352, Kr-h2, CG9154, galla-1, exu, Zif, CG9727, CG14252, schlank, Ype, Spt6,
CG1662, Rap1, CG3430, CG13775, Hyccin, Akr1B, CG1896, Tbca, bel, Tnks, RASSF8, GATAd, squ, kuz, grp, B4, pelo, spd-2, Apl, Sry-delta, slx1, MED31, CG9775, Bulli, CG10147,
Ntmt, peo, CG11857, milt, Xbp1, CG11200, ScpX, CG17597, Usp1, Rnp4F, Nurf-38, CG11414, CG3556, nudE, Uba2, Cds, CG6707, CG46387, beag, Ada, Pgk, CG44303, MED19, CG7430, CG2247,
CG1703, Sec23, MTA1-like, eIF3f1, woc, CG31229, Pss, Nubp2, PolrMT, CG14339, Gclm, CG17625, sbm, ND-B14.5A, hts, CalpA, CG8834, CG8520, Rbsn-5, PAPLA1, CG6345, mRpL55, cdi, ATPsynD, tweek,
osi, Sans, SCCRO3, PDCD-5, PAN2, MED10, AIMP1, Trm7-32, CG18213, cmet, cana, CG12984, Dus1, Acox3, Cpsf5, CG4022, dock, CG3862, dsd, Tusp, CG30020, Ntf-2, WRNexo, Nup43, CG4896,
Dhit, kay, Top2, CG10026, Vps45, CG9393, nod, fzy, cni, dao, ZnT35C, CG43322, CG43321, wac, DIP2, Alg3, CG17698, CG30195, CG2852, lok, lilli, barr, NTPase, CG8155, Arf6,
feo, CG12824, dUTPase, Art8, heix, CG17328, gry, egg, Lcp9, CG3594, CG32276, usp, Doa, CG4313, Actn, RpS27A, Ip259, RPA1, Mcm2, mRpS16, cg, Nadk2, CG33203, rad50, mRpS29,
Msp300, CG12236, Arts, Rpt6R, puml, TTLL12, tefu, SCAR, MrgBP, Mesh1, Hsc70-4, Ggamma1, ATPsynG, CG5757, CG5098, CG2736, SREBP, Gyc76C, CG9240, CG42637, Rox8, CG5986, RpS11, CG9380, CG9018,
CG3760, CG30427, ACXD, Crtc, pyx, CG33229, glo, COX5A, JMJD6, Muted, CG7071, Stt3B, CG11839, Hsc20, Pi3K21B, Idh3a, CoRest, poe, Taf2, CalpB, JIL-1, CG11141, CG11127, mRpL39, Prosbeta2,
larp, Su(Tpl), Prp3, Mi-2, vers, Rrp6, CG33332, CG33331, jvl, eff, Cdk8, Scamp, Ahcy, CG5273, mRpL12, spoon, Usp16-45, CG1271, adp, CG5742, SkpA, RpL34a, Trmt61, CG14712, mof,
RpS4, PIG-X, CG7728, CG6664, x16, Nf-YA, Hrb27C, Srg3, Bet3, Fdx2, Cp110, CG15012, CG12576, mRpL11, HtrA2, upSET, Nprl3, Nsf2, asrij, YME1L, Kmn2, CG2698, mew, IntS9, CG43295,
CG15742, Nhe2, CG46307, Cerk, sced, geminin, GstE14, CG4679, cype, Ncoa6, SLIRP2, Mkk4, pasi2, Aduk, dx, RpL7A, CstF64, CG31224, mRpS21, cm, Droj2, sloth2, sloth1, Rrp42, Prosbeta1,
CG9467, CG8526, CG3368, CG17343, Trf, Ppt1, Ogg1, MED20, Taf7, EMC1, Nup153, CG9784, Vps53, Psf2, wde, CG12935, p115, ND-MNLL, CG45089, CG12391, lolal, Stat92E, Start1, CG42700, CG10038,
dom, CG30394, siz, CG8607, CG10581, Mcm3, or, CG34213, Polr2F, Rab1, Idi, Argk1, AP-2sigma, CG32767, PIG-T, srw, rempA, Tspo, CG14314, CG1316, CG11583, Cul5, Bicra, wrd, gammaSnap2,
Prx5, CG7215, ATPsynepsilonL, SpdS, Calr, beta4GalNAcTB, Cpsf100, Vha68-1, mTor, DMAP1, Tcs1, Polr3K, Cdc14, LanB1, Atpalpha, hang, Mad, AnxB11, Not3, EMC7, CG8399, Eno, Nedd4, caz, CG32576,
SAK, Cdk12, ms(3)K81, Rb97D, CG5500, CG12581, CrebB, Rac1, Acat2, CG8501, CG1371, Cht11, CG4558, TTLL4B, CG1647, CG1523, homer, Liprin-alpha, eIF4A, chic, Tango10, Pits, shi, SIDL, CG12241,
Lar, CG5850, kat80, Prosalpha4, dbo, Rrp40, DCP2, Rab39, Pdp, M1BP, CG8202, Hsp83, CG14965, Lis-1, PIG-P, Tcs6, CG10914, Rpe, noi, gfzf, Vha26, Sas-4, boca, Vps13, mRpS30,
Paf-AHalpha, mthl14, E(bx), Dsp1, Magi, CG9406, YL-1, Tmem214, CG8026, CG45085, Hakai, dap, Lipt2, CG14650, Vha55, Snx3, Tfb5, CG31917, nsl1, c(3)G, Acyp2, jigr1, Trpm, PNUTS, Oli,
arm, Ldaf1, CG32801, Corin, CG1598, Polr2C, GatC, PolG2, CG31937, Pof, CG4806, CG33228, Bx42, Arfrp1, clu, CG8441, Ccz1, CG8814, Ifrd1, CG18135, CG17612, east, nahoda, Swip-1, EMC5,
CG42671, trk, RpL18A, MESR4, CG10809, CG15011, CG1309, par-6, CG8188, CG32196, CG5194, Trs23, PrBP, nSMase, hob, CG44774, ifc, Hsp27, TP53INP, CG15019, numb, RpS28-like, CG7841, SA2, Tao,
hng2, CG9839, Trap1, Bap170, CG8128, Mob2, CG7394, dnk, Smu1, wupA, Iyd, Flo2, CG32590, Grx5, Usp10, Rab40, Galphas, CG42258, Vps2, Exo84, swm, Ctu2, p53, pzg, Treh,
CG12974, CG10527, RabGGTb, Sbat, Prx6a, D2hgdh, abo, twin, cav, zf30C, RpL10Ab, CG5946, CG11597, mfrn, Spps, Gp93, CG13609, qless, mRpL32, CG3552, CG3437, vas, solo, TfIIS, dia,
Rhau, Mccc1, Acf, row, Tap42, Sap30, CG9609, Nhe3, ytr, gbb, eIF6, mrt, Nnp-1, Grx3, tHMG1, CG2915, comt, SA1, Gas41, smg, CG5087, UQCR-C2, CG3663, CanA-14F, CG13014,
Rsf1, REPTOR-BP, Kyat, CG31249, Atox1, form3, Sumo, CG10543, CG14966, tHMG2, ari-1, CG42857, CG31875, mRpL54, Cht8, Ccdc85, CG15653, SelT, CCT5, Cap-D3, Cox11, CG34277, CG31542, eIF3a, CG1074,
CG12054, Uba1, beta4GalNAcTA, CG34200, ATPsynC, spn-A, Rpp14b, Rpp14a, CG7950, CG31495, Klp67A, CG4452, vnc, CG6674, CG42455, CG3040, TfIIEbeta, CG2811, stac, CG31111, Nulp1, lectin-33A, aub, nAChRalpha7, CG6999,
CG32706, Rel, Nmdmc, Mst85C, Rcc1, Mapmodulin, Cbl, Rpn12, mys, fs(1)h, CCT1, Unc-115a, eIF4H1, CG34015, Abl, Sf3a1, Irc, CG1354, Syx5, CG5861, Skp2, CG1103, TBC1D5, rhi, Oxp,
endos, CG6650, stl, CycB, Sox102F, ver, Gcn5, CG17801, CG3548, ATPsynF, vir, Ice1, mRpS18B, Kua, CG3529, CG32708, Cpr65Ec, CG5196, Mms19, Kat60, mEFTs, Dhc36C, Cog6, CG2063, Meltrin,
ERp44, CG3632, Rab30, Caper, tara, Pkn, mtgo, sofe, CG2186, Lk, CG34039, px, Hacd2, THADA, Hers, CG17746, CG17186, Arc42, Vha68-2, Larp4B, l(3)05822, Spt, Dlc90F, CG8243, EndoG,
CG2540, Aven, ocm, PIP5K59B, mRpL53, CG33155, AGO1, Syx17, PIG-O, CG17129, SMC2, Ercc1, tow, fan, CSN6, pnut, Pop2, CG6928, Gdap2, chif, CG13398, Akap200, Tsp96F, SppL, cib
